# PD230851

Organism: Homo sapiens
Source: Probes & Drugs

Targets (13):
- ALDH1A1 (aldehyde dehydrogenase 1 family member A1): biochemical pActivity 5.0
- RAB9A (RAB9A, member RAS oncogene family): biochemical pActivity 6.5
- HTT (huntingtin): biochemical pActivity 7.0
- LMNA (lamin A/C): biochemical pActivity 5.25
- GAA (alpha glucosidase): biochemical pActivity 4.3
- NFKB1 (nuclear factor kappa B subunit 1): biochemical pActivity 5.37
- RORC (RAR related orphan receptor C): biochemical pActivity 4.88
- RELA (RELA proto-oncogene, NF-kB subunit): biochemical pActivity 5.37
- MAPT (microtubule associated protein tau): biochemical pActivity 4.78
- NPC1 (NPC intracellular cholesterol transporter 1): biochemical pActivity 6.45
- SMN1 (survival of motor neuron 1, telomeric): biochemical pActivity 5.8
- KDM4E (lysine demethylase 4E): biochemical pActivity 4.95
- NFKB2 (nuclear factor kappa B subunit 2): biochemical pActivity 5.37
